Disease: Bruck Syndrome 2
Species: Rattus norvegicus
Database: Rat Genome Database disease ontology annotations
Identifier: DOID:9002665
Synonyms: BRKS2; PLOD2-RELATED CONDITION; PLOD2-RELATED DISORDERS
Parent terms: is a Bruck syndrome
Evidence codes: ISO sequence orthology

Genes annotated directly (1):
- Plod2 (procollagen lysine, 2-oxoglutarate 5-dioxygenase 2): ISO from CTD; ISO from OMIM; ISO from ClinVar PMID:12881513
